Gene set: cell periphery (part 2 of 2)
Species: Homo sapiens
Database: Harmonizome dataset COMPARTMENTS Curated Protein Localization Evidence Scores
Description: The part of a cell encompassing the cell cortex, the plasma membrane, and any external encapsulating structures. (Gene Ontology, GO_0071944)
Set type: cellular component
Association: protein-cellular component associations by integrating evidence from manual literature curation
Measurement: association by literature curation

Genes, continued:
ANKRD20A3P, ANKRD20A1, P2RX1, P2RX3, P2RX5, P2RX4, P2RX6, FZD10, DSP, THBD, IGLV2-23, SCARF1, TRPC4AP, GRIN3B, CERK, LIN7C, NFATC2, TAS2R20, AP2B1, COL17A1, MYADM, IL15, ZDHHC20, ZDHHC21, MS4A1,
KCNN1, RRH, HPSE2, MUC13, HSCB, P2RY12, DAB2, RAB5B, WNT7A, WNT7B, SHISA9, CRHR2, FCHO2, RIC8A, PHF7, TMBIM6, DRD4, DRD2, GLG1, ENTPD1, PROCR, STAMBP, TLR10, SUCNR1, WDR6,
MAGEE1, GABRR3, ATP6V1E1, IL36R, SLC29A4, DDI2, MRAS, MRAP, CLEC4M, SLC12A4, CDH10, HTR1E, HTR1F, AFAP1L1, OSM, BAIAP2L1, FASN, HNRNPM, SLC6A13, SLC6A12, SRA1, KCNF1, EPS15L1, SLC47A2, SLC47A1,
ABTB1, CNTNAP1, PLET1, MTPAP, HSPG2, SLC6A11, SLC6A15, SLC6A14, HMGCS1, ELAPOR1, ADAM2, ADAM8, INHA, SLC32A1, GML, SEBOX, CAMK2D, CAMK2G, CAMK2A, CAMK2B, PRKD1, KLF5, KLF9, MCTS1, TAS2R50,
NMT2, F12, F11, BPI, TPSG1, RHOT1, RHOT2, DCLK1, CNKSR2, SCFD1, GCOM1, ICAM3, EVA1A, SLC9B1, GPBP1, KLRB1, AQP6, AQP8, AQP9, FHL1, KCNS2, S100A16, KLHL7, IRAG2, UBQLN2,
SNTA1, TNF, GRB10, GRB14, GPR12, PLXNC1, SPIRE1, SPIRE2, ADCY7, HDAC6, MAP3K12, TM7SF2, GP9, GP5, HDAC11, CTLA4, MALT1, OPRK1, NMT1, KCNA6, SLC13A1, SLC13A2, SLC13A3, SLC13A4, SLC13A5,
RGS14, BTN2A1, PLAU, XPC, B2M, SMAD7, F10, BFAR, PNN, CNPY2, SYPL1, AP2A2, IGLV1-51, DYNC1LI1, ABCG8, PKD2, KCNK9, KCNK4, KCNK5, KCNK6, KCNK7, KCNK1, KCNK2, KCNK3, GNA14,
GNA12, GNA13, GNA11, NAIF1, RAP1A, SULF2, SULF1, FNDC4, FNDC5, PODXL2, GAL3ST1, SPG11, FLVCR1, MARCKS, GLYCAM1, SPTBN1, SAMHD1, GRK2, BAIAP2, GP1BB, APOE, APOB, APOM, UNC79, PTPRZ1,
HYLS1, MRPL42, TRIP6, CCDC8, STBD1, AXL, LRRC32, IL13RA1, ZHX2, TTYH1, GBA2, NIPSNAP2, ESAM, ERMN, ACE, MPZL1, SLC40A1, CPM, CPE, DOC2B, IGLV7-43, PAG1, TM9SF2, KCNC1, KCNC2,
KCNC3, NGFR, GNG7, GNG4, GNG2, GNG3, GNG8, LY75, ACVR2A, ACVR2B, CYBA, ROR2, ROR1, FRS3, LIG4, CSPG4, CSPG5, TSPAN33, TSPAN31, FNIP2, PDCD1, HDLBP, ITPRID2, IGKC, LRATD2,
ACLY, CD177, CDON, PMEPA1, TRIM27, BAG3, ATXN10, MAPK10, FZD1, FZD2, FZD3, FZD4, FZD6, FZD7, RAPGEF4, PTGDR, SLC27A4, SLC27A6, TBCD, MMD, SLC24A4, SLC24A5, SLC24A2, SLC24A3, SLC24A1,
LRRFIP1, LPAR2, ACKR1, RGR, ABCA12, SEMA7A, SCN3B, HLA-C, SLC7A7, SLC7A2, HLA-E, FADS2, DLG3, DLG2, DLG5, ROM1, FUT1, PLXND1, PAFAH1B2, BLVRB, CERCAM, AQP10, PPFIBP1, JUP, SLC5A3,
SLC5A5, HS3ST3B1, ANXA8L1, UBB, UBC, FGF13, VCAM1, KCNJ11, KCNJ10, KCNJ15, KCNJ14, TNFRSF10B, CLCA1, CLCA4, NOS1, LCP1, PKM, LAMP2, ASAH2, TRPM5, TRPM6, TRPM7, TRPM1, TRPM2, TRPM3,
EPN3, CD80, CD83, CD82, CD84, SLC8A3, SLC8A2, LAT2, CACNA2D2, CACNA2D4, PIK3R1, DISP1, PDGFB, KCNH5, KCNH4, KCNH7, KCNH6, KCNH1, KCNH3, KCNH2, KCNH8, HLA-DMA, IL10RA, CLCNKA, FLCN,
RRAS2, THEM4, C4BPA, C4BPB, ARRB1, SLC34A3, UBR2, GSTP1, SLCO1C1, GABRG2, KIF18B, SLC22A5, ASAH2B, XPR1, ATP6V1C1, INPP5A, INPP5B, CASK, CASR, ADAM21, ADAM20, ADAM23, ADAM29, TTF1, ANXA1,
ANXA2, ANXA4, ANXA8, M6PR, PYGL, BAMBI, MST1R, GRIP2, SLC19A3, SLC19A1, PPP1R12B, TAS2R42, TAS2R41, TAS2R40, UPF3A, BRAF, NTNG1, NTNG2, THY1, OPN1SW, MMP14, MMP15, MMP16, CDAN1, KCNK16,
KCNK17, KCNK13, KCNK10, DDX50, HSD17B10, GNB4, GNB3, GNB2, OPN1LW, IGKV2-28, CALD1, SERPINC1, DTNBP1, PPP6R3, FLNC, LANCL1, WNT5B, WNT5A, HMMR, ANPEP, POLE, MYMK, TMEM8B, SGMS1, PRC1,
PRCP, LPO, GLE1, JAM3, PSEN2, CD101, NSFL1C, ICAM5, ICAM2, ICAM1, MAP4K5, NUMB, PXK, STAG2, SSPN, CD226, CLEC2B, APOA1, XPO6, NPC1L1, SLIT2, ABRA, CD38, MADCAM1, PIEZO1,
FXYD6, FXYD7, FXYD4, FXYD2, FXYD3, FXYD1, RHOV, RHOU, RHOJ, RHOH, RHOC, RHOG, RHOD, ESD, NPR2, NRSN2, GRM5, GRM1, GRM2, GRM3, EBI3, CTTN, MICB, MICA, TPO,
HRG, ENG, SCIN, MARVELD2, PRSS21, BTBD17, IL23R, TLN1, SLC27A1, SDC1, SDC2, SDC3, SGCG, SGCA, SGCZ, DGKI, DGKB, DGKA, DGKG, DGKE, SLC38A4, ANKH, FOLH1, EXOC2, EXOC6,
EXOC7, EXOC4, EXOC8, BCRP4, RAMP1, RAMP2, TRIB3, ABCC1, PHB1, EPHB2, MCMBP, TIE1, SH3GL2, SLC10A2, SLC10A6, GPA33, CYBRD1, SLC2A10, TENM1, GAD1, GAD2, STEAP1, ARHGEF25, DSCAM, OSMR,
IL18R1, GABARAP, SLC22A4, SLC22A7, SLC22A3, HIC2, ABCA1, SCN8A, EFNB2, NCK1, KCNU1, VLDLR, NCR2, IGLC7, IGLC1, IGLC2, IGLC3, TNFSF4, MPP3, MPP2, MPP1, MPP7, GORASP2, SURF2, PLXNA3,
PLXNA2, PLXNA1, PLXNA4, MAP2K1, CSNK2A1, GYS2, IKZF3, SPN, ATP2A2, MTCL1, NRXN3, ASGR1, SYNDIG1, RAC2, CLCN2, CLCN1, CLCN5, DNAJA3, UTRN, CHD1L, MYO1B, LGALS3, LGALS4, MYO10, RASSF1,
RASSF3, CAPS, MPL, TAS2R19, TAS2R14, TAS2R16, TAS2R10, TAS2R13, DBNL, DIO1, DIO2, DIO3, IL2RA, IL2RB, IL2RG, BFSP2, BFSP1, MMP24, B3GNT3, HLA-DRB1, HLA-DRB5, RHO, RHD, PTK7, DDX23,
PARD6G, GNAQ, GNAZ, GNAL, SLC43A2, SLC44A1, SLC44A2, SLC44A3, SLC44A4, SLC44A5, ICOS, LGR6, ANKRD11, GNG10, GNG11, GNG12, GNG13, PMEL, PHEX, OR1D2, DLL4, STX8, IFI6, STX3, STX2,
STX4, BRCA1, SMURF1, TFRC, PDZK1, ZBTB33, MCOLN3, MCOLN2, F2, F9, CLEC5A, HYCC1, GCC1, KLKB1, MDM2, CR2, GPD1L, CD69, KCNE5, G6PD, HEPH, SLC28A2, SLCO1B1, CA14, CA12,
RAB26, CD74, TPM1, TGFBR2, YKT6, TJP2, GNAO1, GAPDH, PRLR, CD151, HCST, GNAT1, GNAT3, ADRM1, CACNG1, PCDH8, PCDH1, PLPP2, GPI, NKG7, TNFRSF9, TNFRSF4, GUCY2D, GUCY2F, F7,
SLC2A13, SLC2A12, SLC2A11, BSN, BSG, ABCG4, ABCG5, EPS8, HAS1, HAS2, HAS3, IRS4, IRS1, IRS2, ROBO2, CYP4F12, TRPV1, TRPV3, SLCO4C1, EIF5, FMN2, KATNIP, HAUS7, SLC5A11, MYD88,
COL26A1, MARCKSL1, RFTN1, SLC39A8, SLC39A3, REN, TRIM72, ZNF185, SEMA5A, SCN5A, TGFB1, VAMP1, VAMP3, VAMP2, VAMP5, VAMP7, VAMP8, TGFBI, SNTB2, SNTB1, RALGAPA2, KCNMB1, PLXNB2, PLXNB3, SLC20A2,
SLC20A1, PSENEN, WLS, GYPE, TAS2R8, LITAF, SNAP29, TNFSF10, DIRAS1, DIRAS2, TAS2R1, CCT3, SSTR3, IGHV1-46, RPE65, ATP1B4, ACIN1, ATP1B3, IGLV3-19, GRIA2, GRIA1, MUSK, SLC30A8, SLC30A1, SLC30A3,
IGKV3D-15, COPRS, OLFM4, EFNA1, NSMF, RAB3A, MSN, SIGLEC7, NCBP1, CBLB, LILRB4, LILRB2, CLPTM1, CD300C, RCCD1, PLCH1, CD300LB, KTN1, NINJ2, SLC16A2, LYVE1, CACNA1H, CACNA1B, CACNA1E, SLC15A2,
SLC15A1, IGLV1-47, DDR2, MBD3L1, DSG3, KCNJ3, KCNJ2, KCNJ1, KCNJ5, KCNJ9, KCNJ8, PEX19, IGKV2-40, FFAR4, RAP2C, CCN2, OSBPL3, OSBPL6, OSBPL7, CACNG5, GPR137B, IGKV1-5, GJA10, GPIHBP1, LUC7L3,
PTAFR, CCDC62, NRAS, RNF169, IL5RA, SIRPB1, LASP1, MICALL2, EBAG9, RRAS, NIBAN1, NIBAN2, NOD2, LIMA1, TRAC, MDH2, ECEL1, CASP3, AKT3, SLC4A9, NCF2, KCNB2, KCNB1, DEGS1, CNTNAP2,
DPEP2, IFNAR1, IRAK2, IRAK4, ACVR1B, SERPINE1, SERPINE2, C4A, ZDHHC5, KLRD1, TM4SF5, SLC25A3, RTN4, PKP3, PKP2, PKP1, WNT3A, BTLA, RAB17, TPBG, PCDHB3, PCDHB2, PCDHB6, PCDHB4, PON2,
SLMAP, NBEA, NECTIN4, CD163, TSG101, MAGEA1, HOMER1, HOMER3, HOMER2, EPS8L1, EPS8L2, CAMP, CROCC, PRMT7, NCMAP, CD207, SLC16A10, PLIN2, CD276, RHOQ, BTN1A1, RHOF, BSND, KLRK1, FCGR1A,
VANGL2, MTDH, MADD, KNG1, SCN2A, LMAN2, IFITM1, ATP11B, RXFP1, ROBO1, TRO, SLC26A1, SLC26A2, SLC26A3, SLC26A7, SLC26A9, ARFGAP2, BMF, COLEC12, IYD, AKAP10, NPR1, JAG2, USP21, ARHGEF1,
CDH9, CDH5, JTB, TREM1, TREM2, MERTK, SLC5A1, SLC5A2, SLC5A6, SLC5A8, SLC5A9, CUL4B, SLC6A2, SLC6A7, SLC6A9, SLC6A8, IGLV3-21, ENAH, SEPTIN7, SEPTIN2, EPN1, LAX1, ST14, PLEK, OR11H2,
TNFRSF13B, ATP6V1A, ATP6V1H, PDE6B, PDE6A, PDE6G, IL11RA, RELL1, SELPLG, LILRA3, LILRA1, NFE2L2, KIRREL2, KIRREL3, TGFBR3, BCAR1, CD99, CD96, CD93, ZACN, KLRC1, KLRC2, CRTC1, LY86, MALL,
CD6, CD7, ABCC8, ABCC9, ABCC5, ABCC6, ABCC3, DNAAF4, ENPP7, ENPP2, ENPP3, ENPP1, DNM2, SLC6A19, SLC6A18, SLC33A1, LAPTM5, HRH1, TMPRSS11E, GPR75, FLT3, CLNS1A, PLPP4, SRI, PIGU,
IGKV1-33, IGKV1-39, PLVAP, NTRK3, GPR6, AKAP5, AKAP9, PCLO, SORT1, TAS2R9, TAS2R7, TAS2R4, TAS2R5, TAS2R3, ATP6V1B2, MEP1A, NCSTN, GUCA1A, ADAM30, SLC22A16, IGLV2-14, SCARA5, RAET1E, RAET1G, ERBB4,
SELENOS, AHNAK, TAS2R30, TAS2R38, TAS2R39, CLTA, CLTC, AAK1, HINT1, IZUMO1, IFITM2, SLC4A11, IL12RB1, IL12RB2, ATP6AP2, AFDN, PCDHA2, PCDHA3, PCDHA1, PCDHA7, PCDHA4, PCDHA5, PCDHA8, OAS3, ACHE,
PTPRS, PTPRG, PTPRF, PTPRD, PTPRB, PTPRA, PTPRN, PTPRH, DMPK, KCNC4, CACNA1G, PCDHB12, PCDHB11, PCDHB15, TFPI, SLC25A14, SLC25A11, CLDN3, CLDN4, PANX1, PANX2, PTGDR2, TNFRSF14, TNFRSF1A, WASL,
RHOBTB2, RHOBTB1, INO80B, DSG1, BICD2, BBS4, PPP4C, PIK3CD, PRRG1, PRRG2, MAG, CSDE1, ARF1, ARF4, SCN4A, CD48, CD47, CD46, PAK2, KCNG1, KCNG2, MFSD2A, NUBP1, SCN10A, FCGR2A,
IGLV2-8, ICOSLG, CATSPER4, CATSPER1, CATSPER2, CATSPER3, CATSPERD, CATSPERG, TRHDE, GRB2, DSCAML1, ATP12A, TMEM231, TAB3, TAB2, HCN1, HCN3, TMEM17, PRSS12, STYK1, MTMR1, TACSTD2, FARP1, PRKCI, PRKCG,
PRKCZ, SETDB1, KCNAB1, KCNAB3, KCNAB2, RABEPK, IL6, BRSK1, TLR3, TLR6, TLR7, TLR5, TLR9, ADGRG1, BCL10, IL27RA, ERRFI1, COL23A1, PIK3AP1, RNPEP, RXYLT1, CAPRIN1, IGKV1D-16, SLC9A4, SLC9A5,
SLC9A2, SLC9A3, MSMO1, KLRF1, COG3, PAK1IP1, C1QTNF1, OPCML, ADGRB1, EGF, SLC12A5, SLC12A6, SLC12A1, SLC12A2, CCDC124, TOPBP1, NAIP, EXOC3L1, CRIPAK, CACNG2, CACNG4, PTPRN2, SLC10A1, SORL1, ORC2,
ORC1, PLB1, PHLDB2, ST3GAL5, C3, C7, SH3D19, NFKBIA, ZYX, BLNK, NUCB2, IL1R1, ITPR2, IL1RN, OPN4, OPN3, PCDH11X, IGF1R, DNAL4, MGLL, MSH6, PACSIN1, GPR132, IGKV5-2, GPR85,
SLC35A1, ASIC5, ASIC4, ASIC1, ASIC3, ASIC2, ABCB11, HCFC2, IL16, LTK, ANKRD13A, SLC41A2, CNGA1, UNC80, BMPR2, GPHN, MVB12B, COL13A1, MLANA, METAP2, MRAP2, TRPA1, GPM6A, GPM6B, RPS27A,
ABCA8, F3, F5, F8, HTR3D, HTR3E, HTR3B, HTR3C, VSIG2, CSK, CD70, ST6GALNAC6, KCND1, KCND3, KCND2, MAGI1, SELL, LY6E, LY6K, OCLN, TSPAN7, TSPAN5, RASD2, THBS1, GOLM1,
PDCD6IP, ACTL6A, RANGRF, HSPA2, CEP89, SHROOM2, SRPK1, RDH8, TMEM47, GCA, GCG, PROC, TNFSF8, CATSPERB, SDCBP2, SLC25A5, SLC25A4, IFNGR1, IGKV4-1, KLB, TMPRSS7, ABCC10, ABCC11, ANO8, ANO9,
ANO4, ANO2, ANO3, F11R, GRID2, NUP35, SLC1A4, SLC1A6, SLC1A7, SLC1A1, SLC1A2, SLC1A3, SLC2A9, SLC2A8, SLC2A7, SLC2A6, SLC2A5, SLC2A3, SLC2A2, CEACAM4, CEACAM7, CNIH3, CNIH2, STX1A, DNAAF1,
BCAM, OR51E1, RHCE, AHNAK2, SEMA4A, SEMA4F, PDS5A, KCNQ5, KCNQ2, KCNQ3, KCNQ1, BNC2, SPRY2, SPRY1, TRPC1, TRPC7, TRPC5, CADM2, CADM3, CNNM2, GPR31, GPR34, GPR37, ZC3HAV1, STUB1,
CAPN3, CAPN1, SEPTIN12, TAS2R60, TYROBP, LAT, IGH, OPRM1, HPS1, YIPF4, SUDS3, CLEC10A, EFNB3, EFNB1, USP4, TNFRSF11A, LINGO1, APH1B, APH1A, STAT3, STAT2, PLG, BMPR1A, BMPR1B, SUCLG2,
IGKV3-20, SLC8B1, SELE, SLC7A11, GNGT1, SELP, VMP1, LY6G6C, LMBR1L, SNAP91, RAB33A, PPP3CA, SYT8, ENO1, SORBS1, NKAIN4, NKAIN3, NKAIN2, NKAIN1, IGSF9B, SHANK3, SHANK2, SHANK1, VPS28, PCDH20,
NLGN2, NLGN3, ADCY5, MRGPRD, CLMP, RIPK3, RASA4, RASA1, RASA2, ACTN1, PDXP, ROS1, ADIPOR2, LDLRAD3, CRCP, LY6G6D, CDH22, CDH23, CDH26, LYPD4, LYPD5, LYPD2, LYPD1, RGS4, RGS5,
RGS6, RGS7, RGS1, RGS3, RGS8, RGS9, FAT2, CHIC2, CHIC1, CDIPT, NLGN4Y, SCN1A, IZUMO1R, WWP1, USP14, GDPD2, FCRL1, FCRL2, FCRL3, FCRL4, ROCK2, TAPBPL, NECTIN3, TPCN1, IGSF8,
IGSF9, IGSF5, SCN9A, VSTM4, C8B, C8G, ILDR1, SPRED1, RELT, MDGA2, FAM168B, ENO2, SFRP2, SFRP5, DENND1A, MTUS1, CNGB3, PCDH10, PCDH17, PCDH15, PCDH18, PCDH19, LIME1, DHH, DSC2,
KCNN4, KCNN3, KCNN2, KCNT2, MUC15, IFITM5, RAB5A, RAB5C, RAB29, OSCAR, APBB1IP, PCDHGA1, RABAC1, ENTPD8, TMEFF1, IRGM, CYS1, ALDH3B1, HM13, MBP, NEGR1, TMED1, BAIAP2L2, CD99L2, TP53I13,
SCN11A, EWSR1, SERINC1, SERINC3, LAIR1, TMEM204, DVL2, DVL3, ENOX1, JAK2, RIMS1, KLRG1, PRKD2, DUOX2, CDHR2, CDHR3, CDHR5, SMIM23, QSOX2, VNN2, VNN3P, VNN1, CLDN25, UBL3, AMIGO1,
AMIGO2, PHKB, STXBP5L, PIK3IP1, RGS16, RGS17, RGS12, RGS13, RGS10, RGS11, RGS18, RGS19, RAB40C, RAB40B, RAB40A, RHEBL1, CLIC6, CLIC1, PSD, PRKACA, PRKACB, FRRS1L, BIN1, RND1, LRRC4B,
PALM3, PALM2AKAP2, TMEM102, KRT1, UBE2D2, UBE2D3, CABP7, TIGIT, PCDHB18P, EVC2, CLEC7A, DYTN, SVIP, TTYH2, HHIP, DIABLO, TMEM150A, ZMYND19, RAB39B, PRND, LSR, NRN1L, PIP4K2A, PIP4K2B, PRKG2,
ANKRD13B, MYLIP, FAM120A, FZD5, FZD8, TMIGD2, PRAME, CDC50B, LIMS2, SCN3A, AMER3, RAB8B, RAB8A, PAQR8, PAQR7, ADGRF5, JPH2, JPH3, JPH1, JPH4, PIK3C2B, PIK3C2G, SLC30A10, POTED, NAE1,
SEZ6L2, TLCD1, IGSF11, PPL, PRKAR1A, PRKAR1B, IGDCC4, SYTL4, EVC, LRRC38, NCKAP1, LRIG3, LRIG2, FRMPD1, RAB28, USH2A, CPTP, GRIP1, TNS2, CDCP1, GPR173, STOML3, TXK, TMEM88, LPL,
CLECL1, NLRP6, CD109, MAP4K2, NRG2, NRG4, C14orf180, CT83, CLEC2A, ISLR2, AXIN2, PSD4, GPRC5B, TRAF2, TRAF3, TRAF4, TRAF5, NPR3, EFR3A, MAP3K7, MAST1, MAST2, PCDHGA12, PROM2, CAMK1G,
NKD1, TECTA, TECTB, RHEB, FNBP1L, CDK5R1, RYR2, SLC10A4, P4HB, DCHS1, ARHGEF28, RTP2, RTP1, RNF31, SPACA4, REM2, SPPL2A, VCL, OR10D3, RAPH1, MYO16, TBC1D3, CAP1, CAP2, TPCN2,
TREML2, UBE2B, CD8B2, GPRIN1, MUC21, MFAP3L, PCDHG@, BIRC2, DYNC2H1, SMURF2, NECAP1, NECAP2, MAGED1, CHL1, APOBR, CRK, RFTN2, KCNIP4, KCNIP3, KCNIP1, RAB2B, TMEM219, TUB, AKAP19, NALCN,
PCDH9, CTNNAL1, GUCY2C, FCGRT, LY6G6F, NRROS, CRIM1, FMN1, SLC5A12, SLC5A10, SLC9C1, LYNX1, TGFB3, CORO1C, GPR27, FCRL5, SIRT2, MFAP3, DIRAS3, TNFSF18, EFNA2, KMT2E, NFAM1, PRX, CD300A,
CSMD2, CSMD3, SLC16A9, CACNA1I, TAOK3, DSG4, TMEM266, CALN1, IL17RE, IL17RD, LRRC52, LRRC55, FREM2, AIF1L, ADTRP, NF1, BLK, VEPH1, MREG, RRAD, SPRY4, RASA4B, TM4SF20, DDN, RIMBP2,
PKD1L1, UNC13B, UNC13C, CNTNAP3, IPCEF1, CAPNS1, RAB19, RAB18, PCDHB8, PCDHB1, PCDHB7, PCDHB5, RGS7BP, GFRA1, GFRA2, EHD4, EHD3, CD163L1, LYPD6B, CD209, SLC16A14, SLC16A12, VEZT, PLIN4, SMAP1,
SEZ6, IKBKB, DIXDC1, SLC46A2, COBL, STING1, COQ8B, IZUMO3, RAB9A, RAB9B, ATP11A, LRRC8E, LRRC8D, LRRC8B, TMEM25, GPR162, ARHGEF4, FGD5, FGD2, SLC60A2, CLEC12A, MYO7B, RASL10A, RASL10B, PDE6C,
RELL2, ARAP3, STK17B, JOSD1, ENPP4, UPK3B, CFL1, CAMKV, MCF2L, FER1L5, AKAP6, ADGRE4P, ANOS1, USH1G, RAET1L, FRMD6, ERAS, FRAS1, PCDHGA10, CD300LD, GPR161, FEZ1, RAB4B, SECTM1, RAB44,
RALGPS2, RALGPS1, LRBA, CAPN10, PCDHA9, PCDHB14, PCDHB13, PCDHB10, RAB11A, RAB11B, CLDN2, CLDN6, SNX20, PANX3, TEX101, RAB15, CRLF2, ERVFRD-1, BBS5, NIPA2, NIPA1, PIK3CA, PIK3CG, IL31RA, C11orf24,
LRRC8C, PTP4A3, GRB7, MIB1, CXCL16, STXBP5, PHKA1, PHKA2, ILK, CFC1B, SLAMF6, PRRT1, PRRT2, SCN7A, C1QTNF5, KCNT1, WDPCP, ADGRB3, RASAL1, RASAL3, RASAL2, SLC12A9, DVL1, CDK5R2, APOLD1,
CLDN22, CLDN24, GOLPH3, IDE, CPAMD8, PIK3CB, RGS22, RGS20, ALG10B, C6, C5, PPP1R16A, CDC50A, PCDH11Y, ARHGAP10, ITPRIP, PACSIN3, MFRP, THSD7A, GPR87, GDF5, PMP22, PCDHGC3, PCDHGC4, ANKRD13D,
CSF1, CNTN3, CNTN6, CNTN5, CDC42BPB, CNGA2, CNGA3, CNGA4, SYT15, PILRA, PARVG, FCAMR, SLC61A1, MAGI3, GAPT, LY6H, CFC1, RASD1, DSTN, XKRX, XKR3, RAB38, DOK3, DOK7, RAB3D,
RAB3C, RAB3B, SHROOM3, VDAC1, CHUK, RGMB, RGMA, GRID1, TBC1D3B, TBC1D3C, TBC1D3F, TBC1D3H, TBC1D30, GSG1L, STX1B, HTRA2, ADGRG6, PLEKHA2, CNNM1, CNNM3, CNNM4, SYNGAP1, APLP2, CD300LF, CLDN10,
PARVA, PI4KA, OTOF, OTOG, PDE4D, MEGF11, ERVW-1, UPK1B, ENTPD6, GJC3, SYT7, SORBS2, PLA2G5, UNC5C, LRRN4, CDC37, CASQ1, CDC42EP5, ACTN4, CATSPERE, EEF1A1, CALR, RAB27A, RAB27B, PAM,
FAT3, CISH, MESD, NID1, HSPD1, CTSV, VAV3, VAV2, CARMIL2, VWF, B4GALNT1, AGAP3, GFRAL, TNFRSF12A, PIP, EPHA7, EPHA6, PLCL1, EPHA10, SPRED2, SPRED3, COL6A1, COL6A2, LRRK2, SNCG,
SIAH1, ANKS4B, CEP112, CAPZA3, CAPZA2, LIN7A, KISS1, IL13, LRRN3, CLDND1, ENTPD3, EMP2, EMP1, HSD17B8, KDF1, CDH16, PLGRKT, PKDREJ, SLC6A17, TAC1, ADAM7, LHFPL5, AMOTL1, AMOTL2, CDHR1,
CDHR4, NOX3, NOX4, CLTCL1, ASTN1, HEG1, KNCN, S100A10, CTNNA2, GP2, SYNC, EDA2R, VANGL1, SMAD3, HAMP, IGFBP2, TM2D1, MFGE8, FNDC1, KRT5, KRT8, APBA1, APBA2, JMJD6, DES,
MPZL2, KRT17, KRT14, KRT18, PLA2G4C, PLA2G4F, HSPB1, HMOX1, TSPAN32, GPAM, ABHD6, TWF1, SLC27A5, AK1, FUT4, VTCN1, ACTB, MMP2, AKR1A1, EXOC6B, NOS2, VWC2, BCAS3, PORCN, SLC71A2,
REEP2, MAPK8IP3, DUOXA1, IGDCC3, CIB2, NDFIP1, PRIMA1, TJAP1, ATP6V0D1, PTPN6, IFNG, CAPZB, TGM2, INPP5J, ANXA5, ANXA7, SHISA6, LAG3, GNB5, IL17A, VWC2L, NLRP5, DEFB126, PSTPIP1, MYRIP,
SNORC, CSNK2B, MAF1, TSC2, FAT4, PRSS27, FGF8, FGF6, EXOC3, TSPEAR, NET1, STAP2, EPHB6, DCHS2, TENM4, STEAP3, ABCA4, ITIH4, TNFSF9, PALS2, GJB7, ACY3, THSD1, TMC1, CPLX3,
CLCN3, NPTX1, MYO1F, MYO1D, BCR, SLC39A12, DBN1, LMBRD1, HSP90B1, FN1, PTK2, PRKAA1, STC1, DTNA, CRIP2, ASPSCR1, KCNE4, UMODL1, CIT, CA11, GLRA4, ALCAM, TPM4, TJP3, PERP,
SLC67A2, HPGD, SDF4, DRP2, KATNA1, CXCL9, H2BC1, TNFAIP2, SLC39A5, CAT, ARSA, LIM2, OOEP, TNFSF13, OLFM3, OLFM2, OLFM1, TCL1A, ARHGAP32, ARHGAP33, MTTP, CPT1C, AZGP1, PEAR1, LAMC2,
RUNDC3A, ZDHHC2, RTN2, RAB10, PRSS42P, UGT1A6, UGT1A1, FABP1, PPP1R9A, PRICKLE2, PCYOX1, CCN5, SEPTIN14, LRRTM4, INPPL1, ACTG2, ROBO4, TRH, SLC26A5, CLTRN, NETO1, NETO2, EQTN, MED28, SEPTIN8,
SEPTIN6, SEPTIN1, SEPTIN3, AGTRAP, TNFRSF13C, ENPP5, SACM1L, CRYAB, UPK3A, PLEKHG5, TMPRSS11A, TMPRSS11B, TMPRSS11F, KHDRBS1, GJA9, RTKN2, SRR, PLPPR4, OVGP1, NRN1, ANGPT2, ARHGDIA, USH1C, CLTB, COL10A1,
RS1, CD300LG, IL15RA, TLE6, PCDHB16, MLPH, ZBTB16, EDAR, VIM, HMCN1, ARF5, COL6A3, CUL5, ARHGAP1, AMHR2, HSP90AB1, CXCL12, NPNT, IL4, SH3TC2, SLAMF7, FKRP, LZTS1, GABARAPL1, GJD4,
EXOC3L4, EXOC3L2, S100G, GSR, SERBP1, NLN, PPM1A, SEPTIN11, PPP2CA, ABHD12, ARPC2, ARHGAP17, FRK, LGSN, TMEM114, DLK1, CDKL5, IQGAP3, SYT13, SYT11, LAMA2, ABR, TSPAN2, VSIR, GCK,
VASN, ACSL1, TMPRSS9, STK39, SLC71A1, CNP, SEMA4B, CXCL10, MYH2, SEPTIN10, GM2A, PANK1, ARVCF, PI4KB, USP2, BGN, OTOA, PDE4B, TMOD1, CD2AP
